RSL1D1
Homo sapiens, miEAA, NPInter mature

microRNAs (37):
- hsa-miR-93-3p
- hsa-miR-490-3p
- hsa-miR-568
- hsa-miR-378a-5p
- hsa-miR-106b-3p
- hsa-miR-519d-3p
- hsa-miR-193b-3p
- hsa-miR-378i
- hsa-miR-378c
- hsa-miR-200b-5p
- hsa-miR-4330
- hsa-miR-382-5p
- hsa-miR-378b
- hsa-miR-548b-3p
- hsa-miR-3165
- hsa-miR-551a
- hsa-miR-551b-5p
- hsa-miR-3170
- hsa-miR-429
- hsa-miR-629-3p
- hsa-miR-20b-3p
- hsa-miR-136-3p
- hsa-miR-6835-3p
- hsa-miR-542-3p
- hsa-miR-422a
- hsa-miR-106a-3p
- hsa-miR-378f
- hsa-miR-378e
- hsa-miR-379-3p
- hsa-miR-378d
- hsa-miR-105-3p
- hsa-miR-2114-3p
- hsa-miR-2053
- hsa-miR-526b-3p
- hsa-miR-200c-3p
- hsa-miR-16-1-3p
- hsa-miR-378h
